Organism: Homo sapiens
Source: DISEASES (Jensen lab), knowledge channel; confidence from 1 to 5

Genes annotated directly: confidence 4, UniProtKB-KW (8):
ACSL4, AMMECR1, ANK1, EPB41, KCNE5, SLC4A1, SPTA1, SPTB

Term: hereditary elliptocytosis
A hematopoietic system disease characterized by oval or elliptical red blood cells, slight or absent hemolysis with little or no anemia; splenomegaly is often present.
Identifier: DOID:2373
Synonyms: congenital elliptocytosis; hereditary elliptocytoses; hereditary ovalocytosis; ovalocytosis
Parent terms: is a congenital hemolytic anemia
